RNA-binding protein and cell line: UTP18 K562
Species: Homo sapiens
Database: ENCODE eCLIP, as collected in the RBP Gene Set Collection v1.0
Content: genes whose RNA carries reproducible eCLIP peaks of the protein in the named cell line

Bound RNAs (121):
- ACTB (actin beta)
- ANP32B (acidic nuclear phosphoprotein 32 family member B)
- CBFA2T3 (CBFA2/RUNX1 partner transcriptional co-repressor 3)
- CCAR1 (cell division cycle and apoptosis regulator 1)
- CEP295 (centrosomal protein 295)
- CPNE7 (copine 7)
- CTBP1 (C-terminal binding protein 1)
- CWF19L1 (CWF19 like cell cycle control factor 1)
- DANCR (differentiation antagonizing non-protein coding RNA)
- DAZAP1 (DAZ associated protein 1)
- EEF2 (eukaryotic translation elongation factor 2)
- EGFL7 (EGF like domain multiple 7)
- EIF1AX (eukaryotic translation initiation factor 1A X-linked)
- EIF4A2 (eukaryotic translation initiation factor 4A2)
- EZH2 (enhancer of zeste 2 polycomb repressive complex 2 subunit)
- FAM178B (family with sequence similarity 178 member B)
- FASN (fatty acid synthase)
- FBRSL1 (fibrosin like 1)
- FGFR3 (fibroblast growth factor receptor 3)
- GAS5 (growth arrest specific 5)
- GATA2-AS1 (GATA2 antisense RNA 1)
- GRAPL-AS1 (GRAPL antisense RNA 1)
- GSE1 (Gse1 coiled-coil protein)
- GUK1 (guanylate kinase 1)
- HBG2 (hemoglobin subunit gamma 2)
- HMGB2 (high mobility group box 2)
- HMGN2 (high mobility group nucleosomal binding domain 2)
- HSP90B1 (heat shock protein 90 beta family member 1)
- HSPA8 (heat shock protein family A (Hsp70) member 8)
- HSPA9 (heat shock protein family A (Hsp70) member 9)
- KPNA4 (karyopherin subunit alpha 4)
- MICALL2 (MICAL like 2)
- MIR17HG (miR-17-92a-1 cluster host gene)
- MIR4449 (microRNA 4449)
- MIR663AHG (MIR663A host gene)
- NCAPD2 (non-SMC condensin I complex subunit D2)
- NEAT1 (nuclear paraspeckle assembly transcript 1)
- NOP56 (NOP56 ribonucleoprotein)
- NOP58 (NOP58 ribonucleoprotein)
- NUCKS1 (nuclear casein kinase and cyclin dependent kinase substrate 1)
- NUCLEOLIN (nucleolin multifunctional protein)
- OAZ1 (ornithine decarboxylase antizyme 1)
- PKP4 (plakophilin 4)
- PPM1G (protein phosphatase, Mg2+/Mn2+ dependent 1G)
- PRAME (PRAME nuclear receptor transcriptional regulator)
- PTMS (parathymosin)
- PUM1 (pumilio RNA binding family member 1)
- RABGGTB (Rab geranylgeranyltransferase subunit beta)
- RBMX (RNA binding motif protein X-linked)
- RNU6-9 (RNA, U6 small nuclear 9)
- RPL23A (ribosomal protein L23a)
- RPL37 (ribosomal protein L37)
- RPL4 (ribosomal protein L4)
- RPL7A (ribosomal protein L7a)
- RPS11 (ribosomal protein S11)
- RPS12 (ribosomal protein S12)
- RPS13 (ribosomal protein S13)
- RPS3 (ribosomal protein S3)
- SCARNA10 (small Cajal body-specific RNA 10)
- SCARNA2 (small Cajal body-specific RNA 2)
- SCARNA7 (small Cajal body-specific RNA 7)
- SCARNA9 (small Cajal body-specific RNA 9)
- SEC31A (SEC31 homolog A, COPII component)
- SF3B3 (splicing factor 3b subunit 3)
- SLC6A8 (solute carrier family 6 member 8)
- SNHG1 (small nucleolar RNA host gene 1)
- SNHG12 (small nucleolar RNA host gene 12)
- SNHG16 (small nucleolar RNA host gene 16)
- SNHG7 (small nucleolar RNA host gene 7)
- SNORA17A (small nucleolar RNA, H/ACA box 17A)
- SNORD101 (small nucleolar RNA, C/D box 101)
- SNORD11 (small nucleolar RNA, C/D box 11)
- SNORD111B (small nucleolar RNA, C/D box 111B)
- SNORD11B (small nucleolar RNA, C/D box 11B)
- SNORD121A (small nucleolar RNA, C/D box 121A)
- SNORD12B (small nucleolar RNA, C/D box 12B)
- SNORD14A (small nucleolar RNA, C/D box 14A)
- SNORD14B (small nucleolar RNA, C/D box 14B)
- SNORD14C (small nucleolar RNA, C/D box 14C)
- SNORD14D (small nucleolar RNA, C/D box 14D)
- SNORD14E (small nucleolar RNA, C/D box 14E)
- SNORD15A (small nucleolar RNA, C/D box 15A)
- SNORD18B (small nucleolar RNA, C/D box 18B)
- SNORD18C (small nucleolar RNA, C/D box 18C)
- SNORD1A (small nucleolar RNA, C/D box 1A)
- SNORD1B (small nucleolar RNA, C/D box 1B)
- SNORD2 (small nucleolar RNA, C/D box 2)
- SNORD20 (small nucleolar RNA, C/D box 20)
- SNORD24 (small nucleolar RNA, C/D box 24)
- SNORD28 (small nucleolar RNA, C/D box 28)
- SNORD35B (small nucleolar RNA, C/D box 35B)
- SNORD36B (small nucleolar RNA, C/D box 36B)
- SNORD36C (small nucleolar RNA, C/D box 36C)
- SNORD37 (small nucleolar RNA, C/D box 37)
- SNORD3A (small nucleolar RNA, C/D box 3A)
- SNORD3B-1 (small nucleolar RNA, C/D box 3B-1)
- SNORD3C (small nucleolar RNA, C/D box 3C)
- SNORD3D (small nucleolar RNA, C/D box 3D)
- SNORD42A (small nucleolar RNA, C/D box 42A)
- SNORD42B (small nucleolar RNA, C/D box 42B)
- SNORD45A (small nucleolar RNA, C/D box 45A)
- SNORD4B (small nucleolar RNA, C/D box 4B)
- SNORD5 (small nucleolar RNA, C/D box 5)
- SNORD56 (small nucleolar RNA, C/D box 56)
- SNORD61 (small nucleolar RNA, C/D box 61)
- SNORD63 (small nucleolar RNA, C/D box 63)
- SNORD70 (small nucleolar RNA, C/D box 70)
- SNORD72 (small nucleolar RNA, C/D box 72)
- SNORD91A (small nucleolar RNA, C/D box 91A)
- SNORD91B (small nucleolar RNA, C/D box 91B)
- SNORD98 (small nucleolar RNA, C/D box 98)
- SNORD99 (small nucleolar RNA, C/D box 99)
- SRRM2 (serine/arginine repetitive matrix 2)
- TAF1D (TATA-box binding protein associated factor, RNA polymerase I subunit D)
- THAP9-AS1 (THAP9 antisense RNA 1)
- TNPO2 (transportin 2)
- TRRAP (transformation/transcription domain associated protein)
- TSR1 (TSR1 ribosome maturation factor)
- UBAP2 (ubiquitin associated protein 2)
- UNKL (unk like zinc finger)
- ZFAS1 (ZNFX1 antisense RNA 1)
